Organism: Rattus norvegicus
Source: miRDB v6.0
Method: targets predicted by MirTarget, scored from 50 to 100; a score above 80 is most likely real

Predicted targets, score 80 to 90 (32):
- Lamc3 (laminin subunit gamma 3)
- Vim (vimentin)
- Pcdha4 (protocadherin alpha 4)
- Psmd3 (proteasome 26S subunit, non-ATPase 3)
- Elovl6 (ELOVL fatty acid elongase 6)
- Ints2 (integrator complex subunit 2)
- Spidr (scaffold protein involved in DNA repair)
- Mybl1 (MYB proto-oncogene like 1)
- Myh9 (myosin, heavy chain 9)
- Ddx3 (DEAD-box helicase 3)
- Zfpm2 (zinc finger protein, multitype 2)
- B2m (beta-2 microglobulin)
- Ywhaq (tyrosine 3-monooxygenase/tryptophan 5-monooxygenase activation protein, theta)
- Dlgap1 (DLG associated protein 1)
- Dync1li2 (dynein, cytoplasmic 1 light intermediate chain 2)
- Slc25a14 (solute carrier family 25 member 14)
- Itk (IL2-inducible T-cell kinase)
- Bfsp2 (beaded filament structural protein 2)
- Anxa5 (annexin A5)
- Nrp1 (neuropilin 1)
- Rapgef2 (Rap guanine nucleotide exchange factor 2)
- Neurod1 (neuronal differentiation 1)
- Egfl6 (EGF-like-domain, multiple 6)
- Mtss1 (MTSS I-BAR domain containing 1)
- Itpr1 (inositol 1,4,5-trisphosphate receptor, type 1)
- Pah (phenylalanine hydroxylase)
- Amd1 (adenosylmethionine decarboxylase 1)
- Adcy7 (adenylate cyclase 7)
- Rock2 (Rho-associated coiled-coil containing protein kinase 2)
- Mtpap (mitochondrial poly(A) polymerase)
- Dmtn (dematin actin binding protein)
- Unc50 (unc-50 inner nuclear membrane RNA binding protein)

Predicted targets, score 90 to 100 (7):
- N4bp2l2 (NEDD4 binding protein 2-like 2)
- Eny2 (ENY2, transcription and export complex 2 subunit)
- Arih1 (ariadne RBR E3 ubiquitin protein ligase 1)
- Fundc1 (FUN14 domain containing 1)
- Ncam2 (neural cell adhesion molecule 2)
- Aox3 (aldehyde oxidase 3)
- Drd1 (dopamine receptor D1)

Transcript models since retired from RefSeq, score 80 or more (1):
NM_053738

microRNA: rno-miR-127-5p
